Organism: Homo sapiens
Source: miEAA, NPInter mature

microRNAs (33):
- hsa-miR-1261
- hsa-miR-384
- hsa-miR-4261
- hsa-miR-664a-3p
- hsa-miR-105-3p
- hsa-miR-568
- hsa-miR-149-3p
- hsa-miR-4278
- hsa-miR-603
- hsa-miR-496
- hsa-miR-374b-3p
- hsa-miR-4262
- hsa-miR-181c-3p
- hsa-miR-875-3p
- hsa-miR-550a-5p
- hsa-miR-374a-3p
- hsa-miR-181d-5p
- hsa-miR-543
- hsa-miR-183-3p
- hsa-miR-214-3p
- hsa-miR-939-5p
- hsa-miR-494-3p
- hsa-miR-3149
- hsa-miR-335-3p
- hsa-miR-637
- hsa-miR-3199
- hsa-miR-141-3p
- hsa-miR-181b-5p
- hsa-miR-181a-3p
- hsa-miR-1299
- hsa-miR-1236-3p
- hsa-miR-942-5p
- hsa-miR-877-3p

microRNA set: TRIM44
